Gene set: Bullous pemphigoid
Species: Homo sapiens
Database: Enrichr library Jensen DISEASES
Set type: genes associated with a disease
Resource: http://diseases.jensenlab.org/

Genes (14):
A2ML1 CD79A COL17A1 DHDDS DSG1 DSG3 DSP DST EVPL ITGA6 PLEC PPL RNF103 SRRM1
